GO term: homocysteine desulfhydrase activity
Species: Rattus norvegicus
Database: Gene Ontology annotations
Description: Catalysis of the reaction: L-homocysteine + H2O = 2-oxobutanoate + hydrogen sulfide + NH4+ + H+.
Identifier: GO:0047982
Parent terms: is a carbon-sulfur lyase activity
Aspect: molecular function
Evidence codes: IEA electronic annotation

Genes annotated directly (1):
- Cth (cystathionine gamma-lyase): enables, IEA
